electron transport chain
Candidozyma auris, Gene Ontology annotations

A process in which a series of electron carriers operate together to transfer electrons from donors to any of several different terminal electron acceptors.

Identifier: GO:0022900
Parent terms: is a generation of precursor metabolites and energy
Child terms with annotated genes: respiratory electron transport chain (13); P450-containing electron transport chain (1)
Aspect: biological process
Evidence codes: IEA electronic annotation

Genes annotated directly: acts upstream of or within, IEA (5):
B9J08_005355, CJI97_005438, CJI97_000508, B9J08_000419, B9J08_000507

Further genes annotated to more specific terms (14):
B9J08_001433, B9J08_002759, B9J08_001777, B9J08_001351, B9J08_001178, B9J08_001322, B9J08_000140, B9J08_004646, CJI97_001175, CJI97_001428, B9J08_003804, B9J08_003005, B9J08_001429, B9J08_004091
